Regulation of Apoptotic Signaling Pathway (GO:2001233)
Homo sapiens, Enrichr library GO Biological Process 2026

Set type: genes annotated to a Gene Ontology biological process
Resource: http://www.geneontology.org/

Genes (46):
- ACSL5 (acyl-CoA synthetase long chain family member 5)
- ASAH2 (N-acylsphingosine amidohydrolase 2)
- BCL2 (BCL2 apoptosis regulator)
- BDNF (brain derived neurotrophic factor)
- BEX3 (brain expressed X-linked 3)
- CRADD (CARD and death domain containing adaptor protein)
- CSNK2A1 (casein kinase 2 alpha 1)
- CSNK2A2 (casein kinase 2 alpha 2)
- CTSH (cathepsin H)
- CX3CL1 (C-X3-C motif chemokine ligand 1)
- CX3CR1 (C-X3-C motif chemokine receptor 1)
- CYLD (CYLD lysine 63 deubiquitinase)
- DAB2IP (DAB2 interacting protein)
- DAPK2 (death associated protein kinase 2)
- DEPTOR (DEP domain containing MTOR interacting protein)
- FAS (Fas cell surface death receptor)
- GATA4 (GATA binding protein 4)
- IFNB1 (interferon beta 1)
- ING5 (inhibitor of growth family member 5)
- MADD (MAP kinase activating death domain)
- MAPK8IP2 (mitogen-activated protein kinase 8 interacting protein 2)
- MAZ (MYC associated zinc finger protein)
- NR4A2 (nuclear receptor subfamily 4 group A member 2)
- PPARG (peroxisome proliferator activated receptor gamma)
- PPEF2 (protein phosphatase with EF-hand domain 2)
- PPIA (peptidylprolyl isomerase A)
- PTPMT1 (protein tyrosine phosphatase mitochondrial 1)
- PYCARD (PYD and CARD domain containing)
- QARS1 (glutaminyl-tRNA synthetase 1)
- RB1 (RB transcriptional corepressor 1)
- RPS3 (ribosomal protein S3)
- SGMS1 (sphingomyelin synthase 1)
- SP1 (Sp1 transcription factor)
- STYXL1 (serine/threonine/tyrosine interacting like 1)
- TGFBR1 (transforming growth factor beta receptor 1)
- TMBIM6 (transmembrane BAX inhibitor motif containing 6)
- TNF (tumor necrosis factor)
- TP63 (tumor protein p63)
- TP73 (tumor protein p73)
- TPD52L1 (TPD52 like 1)
- TPT1 (tumor protein, translationally-controlled 1)
- TRAF1 (TNF receptor associated factor 1)
- TRAF7 (TNF receptor associated factor 7)
- TRIM39 (tripartite motif containing 39)
- WNT16 (Wnt family member 16)
- WNT5A (Wnt family member 5A)
